GO term: deSUMOylase activity
Species: Saccharomyces cerevisiae S288C
Database: Gene Ontology annotations
Description: An thiol-dependent isopeptidase activity that cleaves SUMO from a target protein to which it is conjugated.
Identifier: GO:0016929
Synonyms: SUMO-specific isopeptidase activity; SUMO-specific protease activity
Parent terms: is a cysteine-type peptidase activity; is a ubiquitin-like protein peptidase activity
Aspect: molecular function
Evidence codes: IBA biological aspect of ancestor; IDA direct assay; IMP mutant phenotype

Genes annotated directly (2):
- ULP1 (SUMO protease ULP1): enables, IDA PMID:10094048; IMP PMID:10094048; IBA
- ULP2 (SUMO protease ULP2): enables, IDA PMID:10713161; IMP PMID:10713161; IBA
